Gene list: peptidyl-serine dephosphorylation (GO:0070262)
Species: Danio rerio
Database: FishEnrichr library GO Biological Process GeneRIF Predicted zscore
Set type: genes predicted for the term from their co-expression with genes already linked to it

Genes (91):
pak4, irag2, asz1, micall2b, atp2b1a, foxh1, lpar2b, pi4kaa, tdgf1, itpr3, lnx2b, bmb, tbp, ccnb2, anln, sall4, epb41l5, uhrf1, dnmt1, her5, tjp3, ezh2, ippk, dvl2, tnpo2a,
nipblb, lmo7b, mylipa, cdc25b, cyp11a1.1, zap70, ctnna1, axin1, snw1, ctnnb2, ctcf, chd7, llgl2, nucleolin, pip5k1aa, tmprss4a, pnrc2, polm, asb11, tbx16, ddx39ab, vox, avd, ncapd2, smad5,
plcg1, gdf3, sass6, aurka, chd8, cnot8, slc43a1a, galnt3, dkc1, mapk14a, mcu, brd2a, llgl1, orai1b, vrtn, pou5f3, eomesa, micall2a, epcam, ccne1, cdh1, ror2, snai1a, rab8a, ncaph,
znf574, desi2, dtl, cdt1, gdf9, nsmaf, kif5ba, ccnb1, gna13b, ninl, rac1a, sox3, slc16a3b, nanog, exoc5, hcfc1a
